Organism: Mus musculus
Source: miEAA, GO Annotations indirect mature

microRNAs (29):
mmu-miR-758-3p mmu-miR-223-3p mmu-miR-3088-3p mmu-miR-124-3p mmu-miR-466d-5p mmu-miR-7a-5p mmu-miR-466l-5p mmu-miR-297a-5p mmu-miR-133a-3p mmu-miR-15a-5p mmu-miR-296-3p mmu-miR-1a-3p mmu-miR-30e-5p mmu-miR-9-5p mmu-miR-34b-5p mmu-miR-199b-3p mmu-miR-466i-5p mmu-miR-129-5p mmu-miR-5101 mmu-miR-7b-5p mmu-miR-324-3p mmu-miR-433-3p mmu-miR-466k mmu-miR-30c-5p mmu-miR-30a-5p
mmu-miR-96-3p mmu-miR-24-3p mmu-let-7b-5p mmu-miR-298-5p

microRNA set: peptidyl-tyrosine autophosphorylation (GO:0038083)
